KMT2D (Homo sapiens): relations recorded in MSigDB transcription factor motif sets

KMT2D has its expression controlled by AR; CEBPA; DBP; DDIT3; ETS2; LEF1; MAZ; MYB; NR3C1; SP1; SPI1; SREBF1.